Organism: Drosophila melanogaster
Source: FlyEnrichr library GO Biological Process 2018
Set type: genes annotated to a Gene Ontology biological process

Genes (37):
Ret, Nrk, CG10702, slim, sev, tor, Tie, InR, cnk, Sumo, Drl-2, Pvr, jeb, Raf, Ddr, Alk, M1BP, Mos, DopEcR, Pde8, Ras85D, Ask1, Lnk, dnt, btl,
sNPF, Nf-YB, drk, CG3277, sNPF-R, Egfr, htl, Cad96Ca, Eph, Cdc37, Ror, drl

Gene list: positive regulation of MAPK cascade (GO:0043410)
